# PMC4905365 F1

Organism: Homo sapiens
Source: Enrichr library PFOCR Pathways 2023
Set type: genes read from a pathway figure of a published paper
Resource: https://pfocr.wikipathways.org/

Genes (11):
CCL21, CCL21A, CCL21B, CCL21D, CIT, GLI2, GM10591, GM13304, POLI, SHH, SMO

Study: PMC4905365
